Transcription factor: ZNF836 (zinc finger protein 836)
Species: Homo sapiens
Database: ChEA3 tissue library, pancreas
Content: genes co-expressed with the factor in samples of this tissue

Co-expressed genes (300):
ZBTB1, ZNF418, MXI1, ZNF253, AGTPBP1, CYRIA, OSTF1, ZBTB14, CNOT6L, YOD1, KLF12, ZNF420, METTL14, ZNF75A, SAMD3, CRBN, TCP11L2, RAB2B, KMT5B, H2BC4, RAB8B, TENT5C, BPGM, MAN1A2, GCA,
ZNF540, ZNF28, KLHL8, P2RY13, EPS15, ZNF148, GDAP2, HBM, ZFP14, ZNF564, PRIMPOL, HELQ, FABP4, ZNF136, CTD-2245F17.3, EIF4E3, TANK, SWT1, CREB1, SIGLEC17P, KBTBD8, BBS9, PCMTD1, VCPIP1, ASB8,
JAK2, VAV3, ZNF852, NFATC3, NCOA4, STX17, AHSP, RPL31P53, RP11-849F2.7, AC127070.1, ZNF816, RANBP9, SETX, ATL1, GMFG, C9orf78, ADIPOR1, ZFAND4, RP11-582E3.4, RBMY1KP, MSR1, FBXW7, RP11-20E23.1, MMP8, PIK3R1,
GYPC, RP11-118E9.1, RNF144B, PCTP, MRPS16P3, GYPA, RP3-380C13.2, OR4A50P, PLCL2, PARP8, IGHVIII-47-1, H2AC8, RABEP1, GU182351.11, RP11-726G23.11, ZNF501, RAB33B, SLC4A1, TRIM23, RP11-541G7.4, KDM7A, AC011233.2, ZNF257, ZNF701, ZNF615,
RP11-17E15.1, ZEB2, RO60, DCAF12, ALAS2, RP11-44F14.4, XKRYP4, XKRYP5, RP11-373F14.1, LZIC, RP11-643N23.2, MBNL3, RP11-768G3.1, NPL, RP11-63N3.2, ZNF625, USP9YP20, RP11-109F19.1, ECSCR, NLRC4, AP000457.2, ZNF880, INIP, TBCEL, IGKV2D-38,
IRF4, IGLVIV-64, RP11-19P22.3, IGHVIII-67-3, NSUN3, ADGRE3, ZNF573, ZSCAN26, MPZL3, LRRC37A15P, REXO1L10P, RP11-439I14.3, DEFB130A, IGHVII-49-1, RP11-1236K1.1, SAMSN1, DNAJC19P3, CTC-360J11.6, IFIT1B, RNASEL, DEFB106B, PREX2, RP11-529A4.15, FABP12P1, RIT1,
RP1-281E18.1, RSBN1, KSR1P1, DENND4C, FIP1L1, RP1-85D24.4, ZNF14, RP6-166C19.22, RBBP4P6, SPTA1, DOK2, FHDC1, TLR1, DLGAP5P1, RAB9AP2, ZNF112, RP11-593P24.4, GNG5P1, CA1, RP1-321E8.4, RAB30, SSX14P, CTD-2351A8.1, TSPY21P, IGLVVII-41-1,
ZNF570, SIGLEC14, ING3, RP11-108F14.1, IGHVIII-26-1, ZNF845, SNCA, LDB2, NDUFB4P7, AL135791.1, IGHVII-65-1, CDY14P, CDY23P, IGLVVI-22-1, CTD-2526A2.5, TRAPPC2P10, IGHV3-50, RP11-338I24.1, GU182357.5, RAB9AP5, DEFB108C, IGLVI-38, MEF2AP1, GKAP1, IGKV2OR2-7,
IGKV2OR2-7D, IGHVII-60-1, ZNF582, RC3H1, MKRN1, RP11-21I4.4, ST8SIA4, IGHVII-33-1, RP11-434J24.3, ZNF350, H4C6, RP11-983G14.2, RP11-48L13.1, CDY19P, CELF2, LINC03052, LL22NC03-24A12.8, COX5BP8, RP11-105L10.1, RP11-24P24.1, WDR49, HSFY6P, RP11-321E2.11, FAM107A, SIGLEC7,
CDKAL1, USP9YP31, RP11-417P24.1, CLEC10A, IGKV3OR2-5, CTC-233O10.1, PAPOLG, FAM114A2, RP11-700E23.3, PRYP4, TNFAIP8, IGHVIII-5-2, AC009969.1, AC009121.1, IGHD3OR15-3A, IGHD3OR15-3B, TRAPPC2P7, NEK1, RP11-809F4.4, RP3-357I16.1, RIPOR2, SLX4IP, RPL18AP17, WI2-2221J1.1, C21orf91,
RP13-324D24.1, LCE3B, RP11-529J17.5, RP11-331O9.2, AP000244.11, ABC12-47043100G14.2, AC004866.1, AC005042.1, AC006499.9, AC007322.5, AC008622.1, AC008641.1, AC010518.2, AC010518.3, AC011380.1, AC012363.1, AC016734.1, AC018902.1, AC022210.1, AC026449.1, AC055866.1, AC063956.1, AC063956.2, AC069499.1, AC073130.2,
AC087499.8, AC087651.1, AC091304.1, AC104581.1, AC105009.1, AC126407.1, AC127391.3, AF196972.10, AL049872.1, AL133475.1, AL138751.1, AL158839.1, AL162426.1, AL356135.1, AP001888.1, CH17-184J24.2, CH17-184J24.3, CH17-184J24.4, CH17-184J24.5, CH17-220P3.1, CH17-220P3.2, CH17-220P3.3, CR759815.1, CR847794.1, CT476828.1
